RPRD2
Homo sapiens, Harmonizome dataset Pathway Commons Protein-Protein Interactions

regulation of nuclear pre-mRNA domain containing 2.  (NCBI Entrez Gene Database, 23248)

Link: http://www.ncbi.nlm.nih.gov/gene/23248
Set type: interacting protein
Association: protein-protein associations from low-throughput or high-throughput protein-protein interaction data
Measurement: association by data aggregation

Genes (324):
ABCA1, ABCA9, ABCB1, ABRA, ACACA, ACACB, ACTC1, ADAMTS20, ADNP, AGK, AGPAT1, AHNAK, AHNAK2, AIFM2, AJAP1, ALPK3, ANLN, AP4B1, ARFGAP1, ARG1, ARID4B, ARID5B, ATM, ATP5F1C, ATP5PO,
ATP6V1D, BAHCC1, BICRA, BPTF, BRD10, BRWD1, BUB1, C4A, CACNA1G, CALCOCO2, CALD1, CAVIN3, CBFB, CCM2L, CDC26, CDC42EP1, CDK5RAP2, CDV3, CENPV, CEP170, CEP55, CFAP91, CFL1, CHAF1B, CKAP4,
CLEC11A, CLSTN1, CNOT11, CNOT4, CNTN5, CPSF2, CROCC, CSF1, CSMD2, CSNK2A1, CTBP1, CTR9, CYBA, CYP2U1, DACT1, DDX24, DDX47, DDX51, DENND3, DENND6B, DGCR8, DHX58, DIP2B, DIRAS2, DNAH8,
DNAJB12, DPM1, DUSP15, DYNC1LI1, DYNLRB1, EHHADH, ELAVL1, ELFN1, EP400, EPC1, ERBIN, ERP44, ETV3, ETV6, EXOSC1, FAF2, FAM117B, FANCM, FASTKD1, FERMT3, FLNA, FN1, FOSL2, FOXC2, FRMD6,
FRMPD4, FZD10, FZR1, GABRR1, GEMIN5, GFPT1, GPR158, GSK3B, GTF3C4, H1-1, H2AC4, H2AZ1, H2BC14, H3-3A, HADHB, HCFC2, HIRA, HK1, HNRNPC, HOXA10, HOXB5, HSD17B4, HSPB1, IGF2BP2, IL16,
IL1B, IMMT, INSM1, ITGAL, JUN, KALRN, KANK2, KARS1, KCNG3, KIAA0319, KIF12, KIF20B, KLF10, KMT2A, LBX2, LCN12, LGALS1, LGALS7B, LIMS1, LOX, LRP1B, LUZP1, MAGEB10, MAGI1, MAP1A,
MAP3K1, MAP3K5, MAP3K7, MAP7D1, MAST4, MATN4, MAX, MCF2L2, MCM4, MCTP2, MED12L, MFHAS1, MIB1, MIDEAS, MPG, MRGBP, MRPL14, MRTFA, MTRF1, MUC3A, MUC5AC, MYC, MYO18A, MYO1D, NAIP,
NAV3, NCOR1, NCOR2, NFIL3, NOMO2, NPC1L1, NPR1, NPTX2, NRDC, NRF1, NUP98, OBSCN, OPHN1, OTUD4, PADI2, PALD1, PCBP2, PDHA2, PDLIM4, PDS5B, PFDN2, PGD, PHF20, PHF6, PITX2,
PKM, PLA2G4A, PLEKHH1, PLOD2, PML, POLG, POLR3A, POP4, PPA2, PPIP5K2, PPP1CA, PPP1CC, PPP2R3B, PREX2, PRG4, PRKAR1B, PRR11, PRRC2A, PSMA3, PSMC1, PSMD2, PTBP1, QPCTL, RAB11FIP5, RAD50,
RAG1, RALGAPA1, RBFA, RBFOX2, RBM10, RBM39, RFX7, RIMS2, RPA1, RPA2, RPA3, RPL26L1, RPP30, RPS16, RPS2, RPS21, RPS27L, RRM1, RRP1B, RUNX1, RUNX2, SACS, SAMD9L, SBNO2, SDF4,
SDHA, SEC11C, SERPINH1, SETX, SGO2, SH3RF1, SHANK2, SHE, SIPA1L3, SLC25A10, SMARCA5, SMC6, SMTN, SMYD4, SNRPD2, SNRPF, SNX19, SPATA31H1, SQOR, ST6GALNAC6, SUCLG1, SUCLG2, SUMO2, SYNE1, TAF2,
TBL2, TDG, TENM2, TEX2, TMEM131L, TMPRSS11A, TNFRSF18, TNPO1, TNR, TNS2, TPH1, TPP1, TRABD2A, TRAK1, TRAP1, TRPM1, TRRAP, TUBA4A, TUBB3, TUBB6, TUFM, TXN, UBA1, UBA52, UBC,
UBTF, UPF1, UQCRFS1, USP10, USP36, USP48, WDFY3, WIPF1, WWOX, XKRX, XYLT1, YAF2, ZBTB18, ZBTB40, ZC3H18, ZC3H7B, ZFHX3, ZNF106, ZNF354B, ZNF541, ZNF586, ZNF703, ZNF740, ZZEF1
